Organism: Schizosaccharomyces pombe
Source: PomBase single-locus phenotype annotations

Genes whose perturbation gives this phenotype (1):
- mst1 (histone acetyltransferase, KAT5 family Mst1): mst1-ts (unknown, Not assayed or wild type, Western blot assay) PMID:20299449

Phenotype: decreased histone H3-K4 acetylation during vegetative growth
A cellular process phenotype observed in the vegetative growth phase of the life cycle in which acetylation of lysine at position 4 of histone H3 occurs to a lower extent than normal.
Identifier: FYPO:0004239
Synonyms: decreased histone H3K4 acetylation during vegetative growth; reduced histone H3-K4 acetylation during vegetative growth
Parent terms: is a decreased histone acetylation during vegetative growth; is a abnormal histone H3 acetylation during vegetative growth
Child terms with annotated genes: decreased histone H3-K4 acetylation at protein coding gene during vegetative growth (1); decreased histone H3-K4 acetylation at LTR during vegetative growth (1)
